Organism: Rattus norvegicus
Source: Rat Genome Database disease ontology annotations
Evidence codes: IEP expression pattern; IMP mutant phenotype; ISO sequence orthology; ISS sequence or structural similarity

Genes annotated directly (125):
- Aspg (asparaginase): ISO from CTD PMID:2187653
- Tubb1 (tubulin, beta 1 class VI): ISO from ClinVar PMID:24777453
- Alb (albumin): ISO from CTD PMID:6734075
- Runx1 (RUNX family transcription factor 1): ISO PMID:15784726; ISO from ClinVar PMID:18723428
- Rhog (ras homolog family member G): ISO from ClinVar PMID:9614181
- Ankrd11 (ankyrin repeat domain 11): ISO from ClinVar PMID:25741868
- Ap3b1 (adaptor related protein complex 3 subunit beta 1): ISO from ClinVar PMID:25741868
- Tnf (tumor necrosis factor): ISO PMID:16987073 | severity, ISO PMID:25128199
- Col5a1 (collagen type V alpha 1 chain): ISO from ClinVar PMID:28492532
- Samd9 (sterile alpha motif domain containing 9): ISO from ClinVar PMID:25741868
- Ankrd26 (ankyrin repeat domain 26): ISO from ClinVar PMID:21211618
- Cbl (Cbl proto-oncogene): ISO from ClinVar PMID:19387008
- Mbl2 (mannose binding lectin 2): susceptibility, ISO PMID:18361938
- Cfi (complement factor I): ISO from ClinVar PMID:25741868
- Smpd1 (sphingomyelin phosphodiesterase 1): ISO from ClinVar PMID:15221801
- Csf2 (colony stimulating factor 2): ISO from CTD PMID:8297739
- Pola1 (DNA polymerase alpha 1, catalytic subunit): ISO from ClinVar PMID:25741868
- Dgke (diacylglycerol kinase epsilon): ISO from ClinVar PMID:23274426
- Rbm8a (RNA binding motif protein 8A): ISO from ClinVar PMID:25741868
- Stat1 (signal transducer and activator of transcription 1): ISO from ClinVar PMID:25741868
- Nf1 (neurofibromin 1): ISO from ClinVar PMID:11292340
- Tnfrsf10b (TNF receptor superfamily member 10b): ISO from CTD PMID:19652058
- Rybp (RING1 and YY1 binding protein): ISO from ClinVar PMID:25741868
- Fcgr2a (Fc gamma receptor 2A): ISO PMID:10201963; ISO from CTD PMID:11588041
- Thpol1 (thrombopoietin like 1): ISO from ClinVar PMID:25741868
- Gfi1b (growth factor independent 1B transcriptional repressor): ISO from ClinVar PMID:25741868
- Cdan1 (codanin 1): ISO from ClinVar PMID:25741868
- Rps6ka3 (ribosomal protein S6 kinase A3): ISO from ClinVar PMID:25741868
- Acvrl1 (activin A receptor like type 1): ISO from ClinVar PMID:20501893
- Actn1 (actinin, alpha 1): ISO from ClinVar PMID:25741868
- Med12 (mediator complex subunit 12): ISO from ClinVar PMID:25741868
- Cd46 (CD46 molecule): ISO from ClinVar PMID:25741868
- Nbn (nibrin): ISO from ClinVar PMID:25741868
- Ephb4 (EPH receptor B4): ISO from ClinVar PMID:25741868
- Il6 (interleukin 6): severity, ISO PMID:25128199
- Cd36 (CD36 molecule): ISO from ClinVar PMID:25741868
- Tyr (tyrosinase): ISO from ClinVar PMID:19865097
- Brip1 (BRCA1 interacting DNA helicase 1): ISO PMID:15613547
- Tspear (thrombospondin-type laminin G domain and EAR repeats): ISO from ClinVar PMID:22678063
- Nsd1 (nuclear receptor binding SET domain protein 1): ISO from ClinVar PMID:12464997
- Tcirg1 (T-cell immune regulator 1, ATPase H+ transporting V0 subunit A3): ISO from ClinVar PMID:10888887
- Ago1 (argonaute RISC component 1): ISO from ClinVar PMID:25741868
- Flna (filamin A): ISO from ClinVar PMID:18414213
- Eif2s3 (eukaryotic translation initiation factor 2 subunit gamma): ISO from ClinVar PMID:25741868
- Gp1bb (glycoprotein Ib platelet subunit beta): ISO from CTD PMID:15213848
- Lrba (LPS responsive beige-like anchor protein): ISO from ClinVar PMID:25741868
- F7 (coagulation factor VII): treatment, ISO PMID:19175492
- Cycs (cytochrome c, somatic): ISO from CTD PMID:18345000; ISO from ClinVar PMID:18345000; ISO PMID:18345000
- Prf1 (perforin 1): ISO from ClinVar PMID:25741868
- Spta1 (spectrin, alpha, erythrocytic 1): ISO from ClinVar PMID:25741868
- Gata1 (GATA binding protein 1): ISO from ClinVar PMID:11418466; ISO from CTD PMID:16966598; ISO PMID:16966598; 1 more
- Ikzf5 (IKAROS family zinc finger 5): ISO from ClinVar PMID:25741868
- Kcnv2 (potassium voltage-gated channel modifier subfamily V member 2): ISO from ClinVar PMID:17896311
- Epo (erythropoietin): ISO from CTD PMID:8260696
- Gp9 (glycoprotein IX (platelet)): ISO from ClinVar; ISO from CTD PMID:15225244
- Pecam1 (platelet and endothelial cell adhesion molecule 1): ISO from CTD PMID:10848805
- Stat3 (signal transducer and activator of transcription 3): ISO from ClinVar PMID:24797340
- Elmo2 (engulfment and cell motility 2): ISO from ClinVar PMID:25741868
- Pkd1 (polycystin 1, transient receptor potential channel interacting): ISO from ClinVar PMID:25741868
- Gp1ba (glycoprotein Ib platelet subunit alpha): ISO from ClinVar PMID:10089893; ISO PMID:11001906
- Set (Set nuclear proto-oncogene): ISO from ClinVar PMID:25741868
- Lpin2 (lipin 2): ISO from ClinVar PMID:17576681
- Pf4 (platelet factor 4): ISO from CTD PMID:10381515
- Slc4a1 (solute carrier family 4 member 1 (Diego blood group)): ISO PMID:22279059
- Tgfb1 (transforming growth factor, beta 1): ISO PMID:22134166
- F10 (coagulation factor X): ISO from ClinVar PMID:12028042
- RT1-CE16 (RT1 class I, locus CE16): ISO from CTD PMID:3459889
- Fah (fumarylacetoacetate hydrolase): ISO from ClinVar PMID:11278491
- Etv6 (ETS variant transcription factor 6): ISO from ClinVar PMID:15806161; ISO from CTD PMID:25581430
- Cdc42 (cell division cycle 42): ISO from ClinVar PMID:25741868
- Il1b (interleukin 1 beta): treatment, ISO PMID:1331350
- Csf3 (colony stimulating factor 3): ISO from CTD PMID:12085204
- Mthfr (methylenetetrahydrofolate reductase): ISO from CTD PMID:19391036; ISO PMID:23498762; ISO from ClinVar PMID:25741868
- Itga2 (integrin subunit alpha 2): ISO PMID:22133274
- Vwf (von Willebrand factor): ISO from ClinVar PMID:12649144
- Fas (Fas cell surface death receptor): ISO from ClinVar PMID:18948840
- Src (SRC proto-oncogene, non-receptor tyrosine kinase): ISO from ClinVar PMID:25741868
- Ifnl3 (interferon, lambda 3): treatment, ISO PMID:24304453
- Fli1 (Fli-1 proto-oncogene, ETS transcription factor): ISO PMID:15232614; ISO from ClinVar PMID:25741868
- F5 (coagulation factor V): ISO from ClinVar PMID:25741868
- Uba1 (ubiquitin-like modifier activating enzyme 1): ISO from ClinVar PMID:25741868
- Il3 (interleukin 3): ISO from CTD PMID:8202718
- Agrn (agrin): ISO from ClinVar PMID:25741868
- Il10 (interleukin 10): ISO PMID:11091188 | severity, ISO PMID:25128199
- Cd40lg (CD40 ligand): treatment, ISO PMID:11865192
- Zcchc8 (zinc finger CCHC-type containing 8): ISO from ClinVar PMID:25741868
- Spop (speckle type BTB/POZ protein): ISO from ClinVar PMID:25741868
- Was (WASP actin nucleation promoting factor): ISO from ClinVar PMID:11167787
- Efl1 (elongation factor like GTPase 1): ISO from ClinVar PMID:25741868
- Ppp1cb (protein phosphatase 1 catalytic subunit beta): ISO from ClinVar PMID:25741868
- Kras (KRAS proto-oncogene, GTPase): ISO from ClinVar PMID:20147967
- Ccl2 (C-C motif chemokine ligand 2): ISO PMID:20414371
- Gp6 (glycoprotein 6): ISO from ClinVar PMID:19549989
- Chek2 (checkpoint kinase 2): ISO from ClinVar PMID:10617473
- Sparc (secreted protein acidic and cysteine rich): ISO from CTD PMID:27725143
- Slfn14 (schlafen family member 14): ISO from ClinVar PMID:25741868
- Adamts13 (ADAM metallopeptidase with thrombospondin type 1 motif, 13): ISO from ClinVar PMID:21676167 | ameliorates, ISO PMID:41915891
- Smc1a (structural maintenance of chromosomes 1A): ISO from ClinVar PMID:25741868
- Mastl (microtubule associated serine/threonine kinase-like): ISO PMID:12890928; ISO from ClinVar PMID:25741868
- Actb (actin, beta): ISO from ClinVar PMID:25741868
- Fga (fibrinogen alpha chain): ISO from ClinVar PMID:28492532 | treatment, IMP PMID:2005585
- Magel2 (MAGE family member L2): ISO from ClinVar PMID:25741868
- Fra10ac1 (FRA10A associated CGG repeat 1): ISO from ClinVar PMID:25741868
- Plcb2 (phospholipase C, beta 2): ISO from ClinVar PMID:25741868
- Mpl (MPL proto-oncogene, thrombopoietin receptor): IEP PMID:15670044; ISO PMID:10077649; ISO PMID:12209520; 2 more | ameliorates, ISO PMID:32841939
- Tbxa2r (thromboxane A2 receptor): IMP PMID:2528013
- Wdr1 (WD repeat domain 1): ISO from CTD PMID:17515402
- Gata6 (GATA binding protein 6): ISO from ClinVar PMID:25741868
- Fbn2 (fibrillin 2): ISO from ClinVar PMID:17576681
- Nsd2 (nuclear receptor binding SET domain protein 2): ISO from ClinVar PMID:23823660
- Itpa (inosine triphosphatase): ISO from CTD PMID:18662289 | treatment, ISO PMID:24519039
- Cyp11b2 (cytochrome P450, family 11, subfamily b, polypeptide 2): ISO from ClinVar PMID:23940125
- Lig4 (DNA ligase 4): ISO from ClinVar PMID:11779494
- Ptpn11 (protein tyrosine phosphatase, non-receptor type 11): ISO from ClinVar PMID:11992261
- Ikzf1 (IKAROS family zinc finger 1): ISO from ClinVar PMID:25741868
- Hk1 (hexokinase 1): ISO from ClinVar PMID:25741868
- Gne (glucosamine (UDP-N-acetyl)-2-epimerase/N-acetylmannosamine kinase): ISO from ClinVar PMID:25741868
- Gba1 (glucosylceramidase beta 1): ISO from ClinVar PMID:10079102
- Xdh (xanthine dehydrogenase): ISO from CTD PMID:2510358
- Scn2a (sodium voltage-gated channel alpha subunit 2): ISO from ClinVar PMID:28492532
- P2ry12 (purinergic receptor P2Y12): ISO PMID:21652673
- Myh9 (myosin, heavy chain 9): ISO PMID:10973259; ISO from ClinVar PMID:25741868
- Mecom (MDS1 and EVI1 complex locus): ISO from ClinVar PMID:25741868
- Itga2b (integrin subunit alpha 2b): ISO from ClinVar PMID:12008952; ISO from CTD PMID:15225244; ISO PMID:21454453
- Itgb3 (integrin subunit beta 3): ISO from CTD PMID:15225244; ISO from ClinVar PMID:16080610; ISO PMID:19336737

Genes annotated directly: ISO from ClinVar (7):
- Dhfr (dihydrofolate reductase)
- Dhx34 (DExH-box helicase 34)
- Elovl4 (ELOVL fatty acid elongase 4)
- Kmt2a (lysine methyltransferase 2A)
- Kmt2d (lysine methyltransferase 2D)
- Rai1 (retinoic acid induced 1)
- Sh2d1a (SH2 domain containing 1A)

Shown not to apply (2):
- Cycs : no association, ISO PMID:19172527
- Mthfr : no association, ISO PMID:23498762

Further genes annotated to more specific terms (80):
- Abcc2 (ATP binding cassette subfamily C member 2)
- Adamts13<em1Soar>
- Agxt (alanine--glyoxylate aminotransferase)
- Ap4m1 (adaptor related protein complex 4 subunit mu 1)
- Baat (bile acid CoA:amino acid N-acyltransferase)
- C1galt1c1 (C1GALT1-specific chaperone 1)
- C2 (complement C2)
- C3 (complement C3)
- C3ar1 (complement C3a receptor 1)
- Cav1 (caveolin 1)
- Ccl3 (C-C motif chemokine ligand 3)
- Cd40 (CD40 molecule)
- Cd86 (CD86 molecule)
- Cfb (complement factor B)
- Cfh (complement factor H)
- Cfhr1 (complement factor H-related 1)
- Cldn16 (claudin 16)
- Col4a3 (collagen type IV alpha 3 chain)
- Col4a4 (collagen type IV alpha 4 chain)
- Col4a5 (collagen type IV alpha 5 chain)
- Cpb2 (carboxypeptidase B2)
- Dbr1 (debranching RNA lariats 1)
- Dnmt3a (DNA methyltransferase 3 alpha)
- Dnmt3b (DNA methyltransferase 3 beta)
- Dock8 (dedicator of cytokinesis 8)
- Dpyd (dihydropyrimidine dehydrogenase)
- F2 (coagulation factor II, thrombin)
- F3 (coagulation factor III, tissue factor)
- Fcgr2b (Fc gamma receptor 2B)
- Fcgr3a (Fc gamma receptor 3A)
- Fgf2 (fibroblast growth factor 2)
- Fgg (fibrinogen gamma chain)
- Fos (Fos proto-oncogene, AP-1 transcription factor subunit)
- Fyb1 (FYN binding protein 1)
- Gale (UDP-galactose-4-epimerase)
- Gstm1 (glutathione S-transferase mu 1)
- Gstt1 (glutathione S-transferase theta 1)
- Hoxa11 (homeobox A11)
- Hp (haptoglobin)
- Il18 (interleukin 18)
- Il1a (interleukin 1 alpha)
- Il1rl1 (interleukin 1 receptor-like 1)
- Il1rn (interleukin 1 receptor antagonist)
- Il2 (interleukin 2)
- Il4 (interleukin 4)
- Kif15 (kinesin family member 15)
- Lamb2 (laminin subunit beta 2)
- Mir130a (microRNA 130a)
- Mir3581 (microRNA 3581)
- Mir409 (microRNA 409)
- Mmachc (metabolism of cobalamin associated C)
- Mpig6b (megakaryocyte and platelet inhibitory receptor G6b)
- Nfkb1 (nuclear factor kappa B subunit 1)
- Nos2 (nitric oxide synthase 2)
- Nos3 (nitric oxide synthase 3)
- Nphp4 (nephrocystin 4)
- Nqo1 (NAD(P)H quinone dehydrogenase 1)
- Pla2g7 (phospholipase A2 group VII)
- Pla2r1 (phospholipase A2 receptor 1)
- Plat (plasminogen activator, tissue type)
- Proc (protein C, inactivator of coagulation factors Va and VIIIa)
- Ptpn22 (protein tyrosine phosphatase, non-receptor type 22)
- Ptprj (protein tyrosine phosphatase, receptor type, J)
- Rap1b (RAP1B, member of RAS oncogene family)
- RT1-Bb (RT1 class II, locus Bb)
- RT1-Db1 (RT1 class II, locus Db1)
- Sall4 (spalt-like transcription factor 4)
- Slc35a2 (solute carrier family 35 member A2)
- Smarcal1 (SNF2 related chromatin remodeling annealing helicase 1)
- Socs1 (suppressor of cytokine signaling 1)
- Stt3b (STT3 oligosaccharyltransferase complex catalytic subunit B)
- Tfpi (tissue factor pathway inhibitor)
- Thbd (thrombomodulin)
- Tmem67 (transmembrane protein 67)
- Tnfrsf13b (TNF receptor superfamily member 13B)
- Tpp2 (tripeptidyl peptidase 2)
- Tsen2 (tRNA splicing endonuclease subunit 2)
- Tuba8 (tubulin, alpha 8)
- Vegfa (vascular endothelial growth factor A)
- Zrsr2 (zinc finger (CCCH type), RNA binding motif and serine/arginine rich 2)

Disease: thrombocytopenia
A blood platelet disease that is characterized by low a platelet count in the blood.
Identifier: DOID:1588
Synonyms: thrombocytopenias; thrombopenia; thrombopenias
Parent terms: is a blood platelet disease
Child terms with annotated genes: MYH-9 related disease (3); congenital disorder of glycosylation Ix (1); congenital amegakaryocytic thrombocytopenia (2); platelet-type bleeding disorder 9 (1); platelet-type bleeding disorder 17 (1); platelet-type bleeding disorder 15 (2); IVIC syndrome (1); Jacobsen Syndrome (1); X-linked thrombocytopenia with beta-thalassemia (1); acquired thrombocytopenia (11); thrombocytopenia-absent radius syndrome (1); thrombocytopenia due to platelet alloimmunization (5); Evans' syndrome (1); Thrombotic Microangiopathies (96); Thrombocytopenia 1 (2); Thrombocytopenia, Anemia, and Myelofibrosis (1); Radioulnar Synostosis with Amegakaryocytic Thrombocytopenia (3); Thrombocytopenia 3 (1); Thrombocytopenia 2 (2); X-Linked Thrombocytopenia, with or without Dyserythropoietic Anemia (2); Isolated Macrothrombocytopenia (2); Thrombocytopenia 6 (1); X-Linked Thrombocytopenia, Intermittent (1); Thrombocytopenia 12 (1); Thrombocytopenia 5 (2); Giant Platelet Syndrome with Thrombocytopenia (1); Thrombocytopenia 9 (1); THROMBOCYTOPENIA 13 (1); Takenouchi-Kosaki Syndrome (1); Kasabach-Merritt Syndrome (1); Thrombocytopenia 11 (1); Braddock Carey Syndrome (1); Thrombocytopenia 10 (1); Thrombocytopenia 7 (2); Thrombocytopenia 4 (1); Thrombocytopenia 8 (1); XEROSIS AND GROWTH FAILURE WITH IMMUNE AND PULMONARY DYSFUNCTION SYNDROME (1)
